# Deafness, Sensorineural, Autosomal-Mitochondrial Type

Organism: Homo sapiens
Source: DisGeNET, all sources
Class: Disease or Syndrome

Score 0.3 or more (8):
NR4A2, MT-TS1, MT-CO1, MT-ND4, MT-TH, POU3F4, TFB1M, TRMU

UMLS: C1857332
